myo9b
Homo sapiens, Harmonizome dataset GeneRIF Biological Term Annotations

myosin IXB. This gene encodes a member of the myosin family of actin-based molecular motor heavy chain proteins. The protein represents an unconventional myosin; it should not be confused with the conventional non-muscle myosin-9 (MYH9). The protein has four IQ motifs located in the neck domain that bind calmodulin, which serves as a light chain. The protein complex has a single-headed structure and exhibits processive movement on actin filaments toward the minus-end. The protein also has rho-GTPase activity. Polymorphisms in this gene are associated with celiac disease and ulcerative colitis susceptibility. Multiple transcript variants encoding different isoforms have been found for this gene. [provided by RefSeq, Dec 2011] (NCBI Entrez Gene Database, 4650)

Set type: biological term
Association: gene-biological term associations from literature-supported statements describing functions of genes
Measurement: association by literature curation

Genes (3):
- IL2 (interleukin 2)
- IL21 (interleukin 21)
- MYO9B (myosin IXB)
